COL12A1 (Homo sapiens): relations recorded in curated interaction databases

COL12A1 interacts with ADIPOQ (BioGRID) [PMID 33961781]; C1QB (BioGRID) [PMID 33961781]; C1QTNF1 (BioGRID) [PMID 33961781]; C1QTNF2 (BioGRID) [PMID 33961781]; C1QTNF3 (BioGRID) [PMID 33961781]; C1QTNF9 (BioGRID) [PMID 33961781]; C1QTNF9B (BioGRID) [PMID 33961781]; CNPY3 (BioGRID) [PMID 33961781]; COL10A1 (BioGRID) [PMID 33961781]; COL8A2 (BioGRID) [PMID 33961781]; COLGALT2 (BioGRID) [PMID 33961781]; DYSF (IntAct/BioGRID) [PMID 23414517]; EMID1 (BioGRID) [PMID 33961781]; FBXO2 (BioGRID) [PMID 33961781]; FBXO6 (BioGRID) [PMID 33961781]; FCN3 (BioGRID) [PMID 33961781]; FSTL1 (BioGRID) [PMID 33961781]; GCNT2 (BioGRID) [PMID 33961781]; GIP (BioGRID) [PMID 33961781]; HHIPL1 (BioGRID) [PMID 33961781]; HSP90AA1 (BioGRID) [PMID 31273033]; ID1 (IntAct/BioGRID) [PMID 26496610]; LAIR2 (BioGRID) [PMID 33961781]; LYZL1 (BioGRID) [PMID 33961781]; LYZL2 (BioGRID) [PMID 33961781].
COL12A1 interacts with MMP2 (IntAct/BioGRID) [PMID 28514442, 33961781]; MMP9 (IntAct/BioGRID) [PMID 28514442, 33961781]; MYBPC2 (IntAct/BioGRID) [PMID 23414517]; NDOR1 (BioGRID) [PMID 35831314]; NUDCD1 (IntAct) [PMID 29021621]; OIT3 (BioGRID) [PMID 33961781]; P4HA2 (BioGRID) [PMID 33961781]; PLGRKT (IntAct) [PMID 29568061]; PLOD1 (BioGRID) [PMID 33961781]; PLOD3 (BioGRID) [PMID 33961781]; PRNP (BioGRID) [PMID 36543142]; PTRH2 (BioGRID) [PMID 29568061]; PXN (BIND) [PMID 15163412]; REST (BioGRID) [PMID 27976729]; RLN2 (BioGRID) [PMID 33961781]; SNRPF (BioGRID) [PMID 35831314]; STT3B (IntAct) [PMID 35384245]; TAX1BP1 (BioGRID) [PMID 33545068]; TGOLN2 (BioGRID) [PMID 35696571]; TMEM106B (BioGRID) [PMID 33545068]; TYRO3 (BioGRID) [PMID 35384245]; VIRMA (BioGRID) [PMID 29507755].